negative regulation of vascular permeability
Gallus gallus, Gene Ontology annotations

Any process that reduces the extent to which blood vessels can be pervaded by fluid.

Identifier: GO:0043116
Synonyms: down regulation of vascular permeability; down-regulation of vascular permeability; downregulation of vascular permeability
Parent terms: is a regulation of vascular permeability
Aspect: biological process
Evidence codes: IEA electronic annotation

Genes annotated directly: involved in, IEA (6):
A0A8V0ZHG0, CLDN5, F1NKG5, FERMT2, PDE3A, SLIT2
